Organism: Homo sapiens
Source: miEAA, miRWalk Pathways mature

microRNAs (1):
hsa-miR-26b-5p

microRNA set: hsa00785 Lipoic acid metabolism
